abnormal mitochondrial crista morphology
Rattus norvegicus, Rat Genome Database, Mammalian Phenotype annotations

Any of the inward folds of the mitochondrial inner membrane; crista number, extent, and shape differ in mitochondria from different tissues and organisms; crista appear to be devices for increasing the surface area of the mitochondrial inner membrane, where the enzymes of electron transport and oxidative phosphorylation are found; the shape can vary with the respiratory state of the mitochondria

Identifier: MP:0011635
Synonyms: abnormal mitochondrial cristae morphology
Parent terms: is a abnormal mitochondrial inner membrane morphology

Genes whose perturbation gives this phenotype (1):
- Myc (MYC proto-oncogene, bHLH transcription factor): PMID:22629444
